Organism: Rattus norvegicus
Source: Gene Ontology annotations
Aspect: biological process
Evidence codes: ISO sequence orthology

Genes annotated directly (2):
- Slc35a4 (solute carrier family 35, member A4): involved in, ISO
- Prkch (protein kinase C, eta): involved in, ISO

Further genes annotated to more specific terms (6):
- Dnajc3 (DnaJ heat shock protein family (Hsp40) member C3)
- Eif2ak4 (eukaryotic translation initiation factor 2 alpha kinase 4)
- Nck1 (NCK adaptor protein 1)
- Nck2 (NCK adaptor protein 2)
- Eif4g1 (eukaryotic translation initiation factor 4 gamma 1)
- Ddx3x (DEAD-box helicase 3, X-linked)

GO term: positive regulation of translation in response to stress
Any process that activates or increases the frequency, rate or extent of translation as a result of a stimulus indicating the organism is under stress.
Identifier: GO:0032056
Synonyms: up regulation of translation in response to stress; up-regulation of translation in response to stress; upregulation of translation in response to stress
Parent terms: is a regulation of translation in response to stress; is a positive regulation of translation
Child terms with annotated genes: positive regulation of translation in response to endoplasmic reticulum stress (5); positive regulation of translational initiation in response to starvation (1)
